PIP2(16:0/16:0)
Homo sapiens, Harmonizome dataset HMDB Metabolites of Enzymes

Link: http://www.hmdb.ca/metabolites/HMDB10032
Set type: metabolite
Association: protein-metabolite associations by manual literature curation
Measurement: association by literature curation

Genes (80):
PLSCR1, PLCD3, PLSCR4, PIGV, PIGG, PLCG2, PITPNC1, PLCH2, ATP8B4, PIGM, ATP9A, PLTP, PIGX, PIGZ, PIGQ, PTDSS2, PIGS, PIK3C3, PIGH, PIK3CG, PLCB4, PLSCR3, CAVIN2, PLA1A, PIP4P1,
ATP8A2, ATP8B1, PIP4P2, PTDSS1, PITPNM1, PIGN, ATP8A1, PIK3CB, PIGA, ATP10D, PLCZ1, ATP11C, PIGL, PIGC, PITPNB, INPP5D, ATP11A, PIGW, ATP10A, PLCB3, PLCD1, PIK3CD, PITPNM2, PISD, ATP10B,
PIGF, PLCXD2, PITPNA, PLCXD3, PLSCR5, PTEN, PLCG1, PIGO, ATP8B3, TPTE2, PLCB2, PIGU, PREX1, PIGT, PLSCR2, PITPNM3, PLCE1, PIK3CA, PLEKHA8, PLCD4, PLCB1, PLCH1, ASAP1, ATP11B, PLCXD1,
ATP8B2, ACAP1, INPPL1, PIGB, PIGY
